Absent Primitive Node MP:0009331
Mus musculus, Enrichr library MGI Mammalian Phenotype Level 4 2024

Set type: genes associated with a phenotype
Resource: http://www.informatics.jax.org/

Genes (52):
Fgf8 Mrpl44 Fastkd5 Hlcs Sdhaf2 Pofut2 Glrx3 Ube2m Washc4 Trit1 Mrpl22 Lefty2 Cenpo Ylpm1 Timm22 Dolk Ndufa9 Tpk1 Smad2 Mrps18c Clpx Ccdc59 Sptssa Ndufs8 T
Isca1 Borcs6 Htt Actr8 Ap2s1 Rab11a Taf13 Ska2 Nodal Mixl1 Ipo11 Bcs1l Mrpl3 Nars2 Foxa2 Zic3 Wnt3 Eomes Rps6ka6 Mars2 Nsd1 Amn Sall4 Foxh1 Ddx59
Elof1 Strn3
